endodeoxyribonuclease complex
Danio rerio, Gene Ontology annotations

A protein complex which is capable of endodeoxyribonuclease activity.

Identifier: GO:1905347
Parent terms: is a endonuclease complex
Child terms with annotated genes: Holliday junction resolvase complex (2)
Aspect: cellular component
Evidence codes: IBA biological aspect of ancestor; IPI physical interaction

Genes annotated directly (2):
- rag2 (recombination activating gene 2): part of, IPI with rag1 PMID:30061602
- rag1 (recombination activating 1): part of, IPI with rag2 PMID:30061602; IBA

Further genes annotated to more specific terms (2):
- eme2 (essential meiotic structure-specific endonuclease subunit 2)
- mus81 (MUS81 structure-specific endonuclease subunit)
